dilated cardiomyopathy 1AA
Xenopus laevis, Alliance of Genome Resources disease annotations

A dilated cardiomyopathy that has material basis in mutation in the ACTN2 gene on chromosome 1q43.

Identifier: DOID:0110428
Synonyms: CARDIOMYOPATHY, DILATED, 1AA, WITH OR WITHOUT LEFT VENTRICULAR NONCOMPACTION; CMD1AA
Parent terms: is a autosomal dominant disease; is a dilated cardiomyopathy
Evidence codes: IEA electronic annotation

Associated genes (2):
- actn2.L (actinin alpha 2 L homeolog): implicated via orthology, IEA based on ACTN2 (Hsa)
- actn2.S (actinin alpha 2 S homeolog): implicated via orthology, IEA based on ACTN2 (Hsa)
